Gene list: condensed nuclear chromosome (GO:0000794)
Species: Caenorhabditis elegans
Database: WormEnrichr library GO Cellular Component AutoRIF Predicted zscore
Set type: genes predicted for the term from their co-expression with genes already linked to it

Genes (200):
sun-1, ints-7, rnr-1, rnp-8, pid-3, R05G9.3, C16C8.12, cgh-1, orc-1, egg-2, tsp-12, T24D1.3, cbd-1, gpd-4, W06B4.1, pig-1, inx-14, F40G12.11, meg-3, F26G5.1, Y43E12A.3, dnsn-1, T24D1.2, gon-14, F14D7.2,
pgap-1, mcm-3, C08F8.3, zyg-11, puf-6, D1044.6, ari-1.4, rif-1.1, cpb-3, hsr-9, F31F6.2, zif-1, deps-1, fem-3, gln-5, T05F1.2, dnj-5, tbc-2, abi-1, ubxn-6, R04D3.3, exo-3, C27D9.1, F14H3.4, F14H3.5,
hpo-40, ergo-1, mre-11, puf-11, snpc-1.2, memi-1, rpb-3, C27C12.3, ced-2, pcn-1, cey-3, oops-1, lotr-1, meg-4, trcs-2, ntl-2.2, nos-1, usip-1, pold-1, orc-4, wee-1.3, marc-3, lin-54, F40F8.11, npp-10,
T07C4.3, hil-5, skr-17, F02E8.4, gyg-2, zwl-1, puf-5, mcm-7, inx-22, dut-1, drp-1, F46B6.5, K09E3.7, xnd-1, hira-1, glp-1, drsh-1, wapl-1, icp-1, hop-1, mei-1, F56C9.6, mcm-6, isw-1, nasp-2,
act-2, Y24F12A.1, mcm-4, rga-3, plk-1, Y14H12B.2, puf-3, cpna-3, rpt-1, cdc-25.1, rpn-9, spd-2, mbtr-1, era-1, cpg-1, dsb-2, memi-3, ent-5, Y18D10A.11, ani-1, F52B5.2, dvc-1, nefr-1, zen-4, ifet-1,
gla-3, aptf-3, trcs-1, klc-1, npp-9, C50E3.5, H04D03.2, C49F5.6, mex-6, asfl-1, tim-1, mip-2, tbp-1, mcm-10, cyb-2.1, K12D12.5, zipt-7.1, wdr-5.3, Y106G6H.6, fsn-1, rad-51, meg-2, mes-1, F48A11.4, ced-3,
mex-1, lex-1, npp-19, F23D12.2, fbxa-170, mip-1, F26A1.1, daf-18, sqv-5, F41G3.6, gld-3, memi-2, rcor-1, wdr-4, meg-1, sumv-1, tdpt-1, czw-1, mex-5, T22D1.5, air-1, pash-1, F07H5.10, har-2, gldi-5,
tcab-1, C50B6.3, bath-42, gpd-1, cey-2, mcm-2, spn-4, oma-2, gras-1, T01C3.3, cyb-2.2, vps-39, picc-1, dscc-1, K02F6.7, T12G3.6, wago-1, egg-3, H31G24.3, W03C9.2, pos-1, puf-7, dgtr-1, samp-1, nemp-1
